Organism: Rattus norvegicus
Source: miEAA, miRWalk GO mature

microRNAs (3):
rno-miR-133a-3p, rno-miR-133b-3p, rno-miR-30c-5p

microRNA set: GO0006260 dna replication
